# CAL-33

Organism: Homo sapiens
Source: Harmonizome dataset GDSC Cell Line Gene Expression Profiles
Set type: cell line
Association: gene-cell line associations by differential expression of gene across cell lines
Measurement: gene expression by microarray

Human tongue squamous cell carcinoma established from the surgically removed fragment of a tongue lesion from a 69-year-old man with moderately differentiated squamous cell carcinoma of the tongue in 1983 (prior to therapy). (BRENDA Tissue and Enzyme Source Ontology, BTO_0000941)

High expression (296):
MSRB1, RAC1, NDUFA8, GTF3C1, TAOK2, GSS, KRT13, YWHAB, KRT15, CX3CL1, LUZP1, WNT4, ATP1B3, EPB41L1, TRAFD1, TBC1D22A, TLX3, LAPTM4B, NAP1L4, AGER, ROGDI, DTX2, HSPB1, GOLGB1, TECR,
CALML3, CENPO, NUBP2, GRIK3, TAX1BP3, OTC, ATP6V0C, CDIPT, LMNB2, GMEB2, KLK14, OGFR, TRPC7, GTPBP8, MFN2, CCHCR1, SOX15, MAPKBP1, CEL, CD207, PSMB1, ANKRD53, PSMB2, FGFR3, PSMA7,
C1QA, KRT5, ITPKC, HRH4, AAMP, STAU1, MICALL2, ABCC10, SDC1, DNAAF5, MAST4, VPS13D, KCNK13, FOSB, RNF167, B4GALT5, FLT3LG, OR6A2, RNASEL, NELFB, HTR7P1, GFER, HCN4, MVP, STARD5,
MMP12, TK1, MED27, ARHGAP10, RHOT2, OTUB1, CAPN1, OGDH, H1-10, BICD2, NTSR2, ATP6V0A1, FAT2, TRIM29, GSPT1, RAB11B, GYPB, ZNF221, SLC34A1, CHIA, ATP5F1D, TNNT3, RIPK4, ALDOA, CLSTN1,
DUOX1, MRPS34, PLXNB2, LYPLA2, GABRG3, KRT14, NUDCD3, HES2, TRERF1, PLK1, SRD5A2, EIF2B5, VAPA, TMPRSS11D, DHCR24, PPP1R2C, TAS2R7, AURKA, TMEM92, NSFL1C, LDLRAP1, SNX15, DDR1, WIPI2, AQP3,
LMF2, PKMYT1, BZW2, SDC4, DGCR11, EMP2, CDH5, CHRNA4, PKP3, ANXA11, FZR1, TIAM2, PML, PLEKHM1, EIF4E2, HOXA1, TSSK2, PYCR3, GPC1, SH3BP1, TELO2, AKR1A1, ACE2, SCGB1A1, ACOT8,
SREBF1, JPH2, S100A2, HPS6, MMP10, DHRS9, EPN3, TAT, GP5, NR5A1, IL37, ARF5, TAGLN2, ARHGEF4, STAT6, MICALL1, S100A8, UBOX5, PRKD2, SHARPIN, ABCF3, NMUR1, MUC8, FXYD3, MSI1,
TRPV5, MED16, SERPINB13, ADD1, PCSK5, SUN2, EFCC1, TUBB4B, REEP4, CA1, RANGAP1, MIER2, PSMB10, IL15RA, CSTA, MAP3K6, RGS12, TUBA4A, H2AX, PHF24, DNPEP, CHMP1A, RAPGEFL1, CYP4B1, BBOX1,
TRIM14, PPP4R1, AP2M1, MTNR1A, ATP2A2, RNF114, GIPC1, PTCH2, JADE2, HSD17B3, TGM1, MTG1, SLC22A7, ZGPAT, BLCAP, PDX1, BAG3, GPR50, HCG9, ASB7, MRPL4, CCNF, EDF1, TICAM1, SLC7A5,
ADH7, TNS4, PMM2, TLL1, PTDSS1, AHDC1, MAP3K15, MEP1A, SAT1, ADRM1, ZNF148, PPP1R13B, PKLR, ACSM1, KIF13A, ELOB, SLC5A7, PXMP4, IGSF6, SSH3, CELP, GIPR, LUZP4, CABP1, CC2D1A,
RAB26, LHX1, OR1F1, FASTK, HTR7, PI4KB, AMELY, VAMP3, NDRG2, ADAMTS12, GALR1, PPP4C, KCNJ5, CROT, NMBR, FGFBP1, CCL24, PPP1R13L, GABRP, ASF1B, FBXW4P1, PRM2, SLC66A3, PTBP1, LIMK2,
PIGV, PKP1, TBL3, SH3PXD2A, SH3GL1, PSRC1, DLK2, APOL6, ACKR5, TAX1BP1, IFT54, EGFL6, DGKQ, CLSPN, ETV2, THADA, CARD10, DIAPH1, IVL, OLFML2A, EYA2

Low expression (235):
TRMT13, NECAP1, CAPN7, SEC22A, SMG1, ZKSCAN1, ALKBH4, SIRT1, UTP6, EIF2B1, ZMAT3, ATM, RBM3, PPM1D, DPYSL2, EIF1B, DCAF10, UBXN8, ZDHHC17, SBNO1, LRIG2, POLR2J2, KRIT1, LIG3, PRKRA,
ZNF394, RSL1D1, TAF9, MBIP, EIF2S3, DYNC1LI1, BET1, ZNF768, CLK1, PMS1, THRAP3, PRPF39, PHC3, LRRC37A, TGDS, GOLGA7, EIF3I, KNTC1, CDK17, CASP2, ATP6V1B2, THAP1, OXSR1, USP24, CEP85,
CARF, MICOS10P1, SACM1L, PRDM10, SNRNP27, MSH3, CCNJ, ZNF26, WWC3, DENR, RNF34, MAK16, DDAH2, ISOC1, TATDN2, UTP18, MTR, RNF138, NME6, SARAF, TMEM126B, GINS4, AARSD1, PTRH2, RAD17,
PPM1H, PHLPP2, SETX, FGFR1, ZNF506, RNF170, TIA1, ICE1, POGK, RFX7, ALDH18A1, ODC1, ZFR, MKRN2, CCT2, RWDD2A, TSNAX, RPL17, BAG2, RHOA, KLHL23, KAZALD1, GSK3A, GLT8D1, CARD8,
GNL3L, ETV5, UBB, LIPT1, PPP3R1, DONSON, CDK5RAP3, EIF2B2, RBM34, XPOT, AGPAT5, P2RX4, FBXL4, TARS1, CLTC, ZNF430, ADAT1, SUV39H2, CCNG1, GTF2H3, DCAKD, CUL2, CASD1, GMCL1, POLR3D,
QDPR, HNRNPH3, SERINC1, PLK3, FNBP4, YIPF5, LRRC20, PDHB, PSMD9, BCCIP, KATNIP, SSR2, DNAJC7, SLC39A8, EEF1G, TBL1X, GTF3C3, SEC23A, FASTKD3, ARIH2, NRAS, LSM1, SLC39A7, VAMP7, VIM,
PTX3, NLK, TMED5, RAP2A, POLI, IL1A, HP, SLIT1, UBE2G2, OXSM, ZNHIT3, RANBP17, TDRKH, DNA2, DMC1, ATG12, UBA2, EEF1E1, PUDP, RPF1, MOSPD1, SFTPC, COPA, GDE1, PAK3,
TMEFF1, GOLPH3L, PIAS2, PCM1, ACAD10, MEF2A, NACA, NARS2, RPRD1A, PHF7, SLC2A3P1, GATAD1, PNN, NIP7, TMSB15A, SPAG9, TIMM50, SEL1L, TUBGCP5, USO1, HIGD1A, POLE3, PKN1, ZNF573, JADE3,
MARCHF5, PCMTD2, HAND1, ATG16L1, FRY, ANXA6, DKC1, STT3A, STC1, ILF2, GATC, CLIC4, DCAF4, PTPN11, GLS, CGRRF1, NSUN6, SLC35A3, ZNF692, ZCCHC8, LARS1, ZNF611, MTHFD2, ZNF652, NR1H3,
KATNA1, COMMD10, KCNMB4, DDHD2, PRR4, YRDC, ENO2, NDUFAF1, TNKS2, MCFD2
